Organism: Homo sapiens
Source: Enrichr library DepMap WG CRISPR Screens Sanger CellLines 2019
Set type: genes whose CRISPR knockout reduces the fitness of a cancer cell line
Resource: https://depmap.org/

Genes (325):
ACOXL, ACTB, ACTR1A, ADAM21, ADAR, AK4, ALG10, AMD1, ANLN, AP1S2, AP3S1, ARF1, ARPC3, ASAH1, ATP5F1B, ATP5MGL, ATP5PB, ATP5PD, ATP5PO, BAK1, BNIP3, BOLA3, BORA, BPTF, BTF3L4,
BTG1, BUD13, C12orf75, C19orf53, C4orf51, CAB39, CABCOCO1, CBX3, CCAR1, CCDC12, CCDC82, CCNB1, CCNC, CCNT2, CD2AP, CD86, CDC25B, CDCA5, CDK4, CENATAC, CEND1, CENPT, CEP55, CFAP20, CHD4,
CIRSR, CLASRP, CNOT1, CNTNAP3B, COA5, COIL, COX7C, COX8A, CPNE5, CS, CSNK2A1, CST4, CTAGE9, CTC1, CTPS1, CWC25, CXXC1, CYCS, DCP2, DDX11, DDX3X, DDX42, DEFB103B, DEFB114, DEFB118,
DEFB129, DENND10, DIDO1, DIPK1A, DIS3, DNAAF10, DNAI4, DNAJA1, DNAJB6, DNAJC11, DNAJC19, DNMT1, DPPA3, DSTN, DYNC1LI2, DYNLT2B, EIF3H, FAM25A, FANCD2, FANCI, FBLIM1, FBXO42, FCER1A, FCGR1A, FOXM1,
GAPDH, GGNBP2, GMNN, GTF2H4, H2BC12, H2BC5, H3C15, H4C11, HAX1, HCCS, HEPN1, HGF, HIGD1A, HMGB2, HMGB3, HMGN5, HNRNPA1, HNRNPA2B1, HNRNPM, HSP90B1, HUS1, HUWE1, IFNA21, IL18, IL7,
ILRUN, INTS10, INTS12, INTS15, IPPK, JMJD6, KANSL1, KIF18B, KLF5, KPNA2, KRABD4, KRT8, KRTAP19-6, LCE5A, LGALS9, LIN37, LIN54, LLPH, LRRC37A3, LY75-CD302, LYRM2, MAD2L1BP, MCL1, MCMDC2, MCPH1,
MDH1, MED26, MED29, METTL15, MMS19, MRPL10, MRPL35, MRPL41, MRPL45, MRPL51, MRPS18C, MRPS33, MRPS5, MTCH2, NAA30, NAA35, NAA38, NAE1, NAMPT, NDUFA11, NDUFB1, NDUFS2, NDUFV1, NFYB, NHLRC2,
NOTCH2NLA, NSMCE4A, NT5DC1, NUDCD3, NXF1, OCIAD1, ODF1, P4HA1, PA2G4, PAF1, PAXBP1, PDCD6IP, PDS5A, PFDN1, PFDN5, PFN1, PIGC, PIGH, PNISR, POLR1E, POLR3G, POTEF, PPHLN1, PPP1CA, PPP1R1A,
PPP2CA, PPP2R2A, PRAC1, PRAMEF11, PRCC, PRDX3, PRP4K, PRPF39, PRRC2A, PSG6, PSMC5, PSMD10, PSMD5, PSMD8, PTBP1, PTMS, RAB6A, RAD9A, RAD9B, RAP1A, RBM10, RBM18, RBM27, RBM28, RBM48,
RCN1, RFC1, RGS13, RIC1, RNF145, RNF168, RNF8, RPAIN, RPL26L1, RPL29, RUMY4, SDHB, SFSWAP, SH3BGRL, SKA3, SKAP2, SLC25A33, SLC30A9, SLF1, SLTM, SMARCA4, SMS, SNRNP48, SOCS5, SOD2,
SP110, SPAG5, SPRR2G, SPRYD4, SRSF6, SSBP1, SSX1, STAM, STK3, STN1, TAF1D, TAFAZZIN, TAGLN2, TCEAL7, TEN1, TFAP4, TFDP1, THAP11, THAP12, TIMM17A, TLK2, TMEM242, TMEM258, TNPO1, TOMM20,
TOMM7, TOR1AIP2, TPRKB, TRAF2, TRAT1, TRIM77, TRNAU1AP, TSPAN31, TTC19, TXNDC9, TXNRD1, TYMS, UBA6, UBE2N, UBE2Q2, UBE2T, UFC1, UGT1A6, UQCRC1, UQCRH, USP18, USP8, VEZT, VPS37A, VTI1B,
WAC, WBP1, WDR7, WFDC9, WNK1, XAGE3, XRN1, ZBTB2, ZC3H13, ZCRB1, ZFX, ZNF148, ZNF273, ZNF285, ZNF519, ZNF559, ZNF593, ZNF669, ZNF69, ZNF705D, ZNF730, ZNF812P, ZNF91, ZNF98, ZRSR2

Gene list: HCC1143
